Relations of Homo sapiens GRID2 in curated interaction databases, through Pathway Commons

GRID2 interacts with AP4M1 (HPRD) [PMID 14572453]; BECN1 (HPRD) [PMID 12372286]; DLG2 (HPRD) [PMID 10234023]; EML1 (HPRD) [PMID 11829466]; GOPC (BioGRID/HPRD) [PMID 12372286]; GRIA1 (BIND/BioGRID/HPRD) [PMID 12573530]; GRIA2 (BioGRID) [PMID 12573530]; GRID2IP (BioGRID) [PMID 11826110]; GRIK2 (BIND/BioGRID/HPRD) [PMID 12573530]; GRIK5 (BioGRID/HPRD) [PMID 12573530]; MAGI2 (HPRD) [PMID 12589829]; PRKN (BioGRID) [PMID 35256949]; PTPN4 (BioGRID/HPRD) [PMID 10748123]; TMPRSS4 (BioGRID) [PMID 34709727]; ZRANB1 (BioGRID) [PMID 35944360].